# NONHSAG040848

Organism: Homo sapiens
Source: miEAA, NPInter precursor

microRNAs (2):
hsa-mir-181d hsa-mir-181c
